# GLI4 (GLI family zinc finger 4)

Organism: Homo sapiens
Source: ChEA3 tissue library, heart
Content: genes co-expressed with the factor in samples of this tissue

Co-expressed genes (300):
ZFTRAF1, CCDC106, FAM234A, CDIPT, SELENOO, ARRDC1, STX10, MAP2K2, FASTK, LRRC14, ZNF580, OXLD1, RFNG, TMEM129, DGCR6L, FPGS, PTDSS2, UBL7, WDR83OS, USP20, ZFPL1, MRPL28, SPSB3, ABHD8, PRR14,
NPEPL1, METTL26, MRPL43, PIGQ, ANAPC2, CHMP1A, RAB40C, GPSM1, PIN1, FAM3A, SLC39A3, TMEM222, LAMTOR1, RBM42, NFKBIL1, VPS28, CDK9, RABGGTA, FBXL15, CTBP1, RABEP2, PREB, CD320, TMEM175, CDC37,
CUEDC2, MIGA2, HEXD, FKBP8, ANTKMT, DPP7, TRABD, TADA3, URM1, GPR137, PCBP4, PMPCA, ADCK5, BCAT2, ARF5, PEF1, RING1, RTL8C, CLPP, SHARPIN, ACAP3, CCS, AGAP3, RXRB, LRP3,
FAAP100, GUK1, ZER1, CHLSN, PGAP3, TESK1, ERI3, SIRT6, TRMT2A, ABHD17A, CARD19, HRAS, MCRIP1, TAX1BP3, FAM89B, INTS11, RBCK1, SGTA, SLC66A2, GPS1, TSSC4, TUBG2, MED25, GIPC1, ISOC2,
SCRN2, C11orf68, PEX16, ZBTB22, C16orf86, AGPAT1, GAA, HSD17B10, SH2B1, BORCS6, YJU2B, NELFB, ZDHHC8, UCK1, GDI1, WRAP73, MBD3, C1orf159, SLC35A4, PPP1R37, FLYWCH2, B4GALT2, DECR2, PTPA, CCM2,
EVI5L, DXO, SLC33A2, MIB2, R3HCC1, AIP, SH3GLB2, CDC34, GPX1, BBLN, ATP6AP1, ABHD14A, SPATA20, EGLN2, AGPAT2, BAP1, SSH3, TBC1D13, ZFAND2B, POLD2, DRAP1, COPS7A, SDHAF1, SDF4, RGL2,
REXO1, SF3B5, IKBKG, RAB24, CTDSP1, ERCC1, TMEM115, ZNF319, TBCB, ZNF358, UROS, NAXD, UBAC2, GPAA1, ABCD1, SCAF1, LIME1, DCTN3, TPRA1, IRF2BP1, TMEM259, SMPD2, ZBTB48, CIAO3, TPD52L2,
PTGES2, GNA11, MPND, AKR7A2, TCEA2, ACTR1B, MOSPD3, KIFC2, IDH3G, ZFYVE19, GNB2, NDUFA11, FKBP2, ZC3H3, REX1BD, AUP1, CHPF, PLEKHH3, ZNF865, TMEM203, SLC67A1, FIZ1, RAB11B, COASY, C19orf53,
SCAND1, DNPH1, NCDN, PACS2, BAD, P4HTM, MCAT, THAP4, MAF1, GTPBP6, DUS1L, B3GAT3, PAXX, COPE, C8orf82, TYK2, LMF2, ASPSCR1, GIT1, NAA10, GORASP1, LZTR1, NUDT16L1, NUCB1, RPUSD1,
PNKP, DRG2, MRPL38, TP53I13, ATG4B, ZNF524, APBB1, IFI27L2, POLL, SAMD10, CUEDC1, DNAL4, RPP25L, ACTR1A, SERTAD3, TOM1, DHPS, POMGNT2, RHOC, ZNHIT1, TOLLIP, CYB5R3, ABHD16B, MPG, DYNC2I2,
BABAM1, TMEM150A, TRIR, AKT1S1, NKIRAS2, ASB13, TMEM240, ATG4D, HSPBP1, IGHMBP2, SLC2A4RG, TBC1D10B, INPP5E, VEGFB, TPRN, FAM50A, RPS6KA4, BCKDK, FBXW5, ARL8A, TMED1, PSMD13, COQ8B, PPOX, TRIM3,
PHETA1, RHOT2, OGFOD3, SGSM3, PUF60, SSU72, RRAGA, USF2, MED29, TUSC2, IZUMO4, CAMKK1, CTU2, RANGRF, RTL8A, B4GAT1, HGH1, TELO2, AURKAIP1, SMG5, SIVA1, PHF1, ABHD12, EMC6, ADAMTS13
